Disease: cone-rod dystrophy 10
Species: Rattus norvegicus
Database: Rat Genome Database disease ontology annotations
Description: A cone-rod dystrophy that has material basis in compound heterozygous mutation in the SEMA4A gene on chromosome 1q22.
Identifier: DOID:0111017
Synonyms: CORD10
Parent terms: is a cone-rod dystrophy; is a retinitis pigmentosa
Evidence codes: ISO sequence orthology

Genes annotated directly (1):
- Sema4a (semaphorin 4A): ISO from CTD; ISO from OMIM; ISO from ClinVar PMID:25741868
